Effector memory-like T cell, Undefined, Melanoma
Mus musculus, CellMarker 2.0

Papers: Deciphering the transcriptomic landscape of tumor-infiltrating CD8 lymphocytes in B16 melanoma tumors with single-cell RNA-Seq. Oncoimmunology 2020 (PMID 32313720)
Tissue: Undefined
Condition: Melanoma

Marker genes (2):
- Gzmk (granzyme K): experiment (PMID 32313720)
- Cxcr3 (C-X-C motif chemokine receptor 3): experiment (PMID 32313720)
